Acquired von Willebrand's disease
Homo sapiens, DisGeNET, all sources

UMLS: C0272362
Class: Disease or Syndrome

Score 0.1 to 0.3 (1):
- VWF (von Willebrand factor)

Score below 0.1, mostly text-mined (7):
- COX8A (cytochrome c oxidase subunit 8A)
- B2M (beta-2-microglobulin)
- CALR (calreticulin)
- JAK2 (Janus kinase 2)
- SERPINA5 (serpin family A member 5)
- WDTC1 (WD and tetratricopeptide repeats 1)
- HT (Hashimoto thyroiditis)
